Set: CLOCK-20551151-293T-HUMAN
Species: Homo sapiens
Database: Harmonizome dataset ChEA Transcription Factor Binding Site Profiles
Study: PMID:20551151
Set type: transcription factor binding site profile
Association: gene-transcription factor binding site profile associations from low-throughput or high-throughput transcription factor functional studies
Measurement: association by data aggregation

Genes (405):
ABCA1 ABCC5 ABHD6 ACKR3 ACLY ACOT1 ACSL5 ACTB ACTC1 ACTN1 ADAM17 ADAM19 ADAMTSL4 ADIPOR2 AK2 AK3 AKAP1 AKT1 ALAS1 AMD1 ANGPTL2 ANGPTL4 ANKRD46 ANP32A ANXA2
AQP1 AQP4 AQR ARSA ATF4 ATP1A2 ATP1B3 ATP2A2 ATP6V1D AUTS2 AVPR1A B4GALT6 BAZ1B BCL2 BCL6 BCLAF1 BEX1 BHLHE40 BICD2 BMAL1 BNIP2 BNIP3L BRI3 BSN BTF3L4
C1QTNF1 CALD1 CALM2 CALR CARHSP1 CAVIN3 CCDC12 CCDC28B CCNG2 CCT3 CCT5 CD82 CDK2AP1 CDK5RAP3 CDKN1A CDKN1B CEACAM1 CEBPA CEBPB CEP350 CES3 CHCHD7 CHD6 CHKA CIRBP
CKB CLDN5 CLIP1 CLOCK CLPX CLU COL13A1 COL18A1 COL4A1 COL4A2 COL5A3 COL6A1 COMT COQ10B CSNK1A1 CX3CL1 CXCL12 CYB5B CYB5R3 CYGB CYS1 DAB2 DAB2IP DALRD3 DAPK1
DAZAP2 DBP DCTN2 DDIT4 DDX3X DENND2B DGAT1 DGAT2 DHRS3 DIO2 DNAJA4 DNAJB1 DNAJB4 DNAJB6 DNAJB9 DPEP1 DPP7 DUSP1 DUSP19 DYNLL1 EDF1 EEF2 EFHD1 EGR1 EIF1
EIF4B EIF5 ELAVL1 ELN ENPEP EPHX1 ERBB3 ETF1 F11R FABP7 FBXO21 FBXW7 FCGRT FGF1 FKBP4 FKBP5 FLCN FMO1 FMO2 FOS FSCN1 FUBP1 FUS FUT8 G0S2
GADD45A GADD45B GNL3 GPT2 GSTA3 GTF2IRD1 H1-0 H1-2 H2AC25 H2BC4 H3-3B H6PD HERPUD1 HES6 HEXIM1 HLF HMGB3 HRH1 HSP90AA1 HSP90AB1 HSP90B1 HSPA5 HSPD1 HSPE1 ID1
IDI1 IGFBP4 INMT INTS6 INTS8 IRF6 ITGA6 ITPR1 IVNS1ABP KCNMA1 KDELR3 KRAS KRTCAP2 LAPTM4B LASP1 LITAF LMNA LMO4 LOXL1 LPIN1 LSS MAF1 MANF MAP3K6 MAPK1
MAPK14 MARCKS MARK3 MARVELD1 MCL1 MED28 MEF2A MFSD1 MGST3 MIDN MKNK2 MLXIP MMP14 MORF4L2 MRAP MTARC2 MTDH MTSS1 MVD MYH9 MYL9 NAB1 NAP1L1 NCAM1 NDEL1
NDUFB10 NECTIN3 NEDD9 NET1 NFKBIA NHERF1 NHERF2 NHSL1 NIPSNAP1 NOCT NPAS2 NPC1 NPR3 NR2F2 NR4A1 NSDHL NUCLEOLIN OGA OSBPL11 OSBPL9 PABPN1 PARN PCBP2 PCK1 PDCD4
PDCD6IP PDHB PDIA4 PDIA6 PDK1 PDRG1 PDXK PER1 PER2 PER3 PFKFB3 PFKP PGRMC1 PHLDB1 PIM1 PIM3 PITPNM1 PJA1 PLA2G7 PLAT PLD1 PLPP3 PMVK PNPLA3 PPARGC1B
PPID PPP1R15B PPP1R3C PRDX2 PRP4K PRPS1 PSMA6 PSMD11 PSMD4 PTDSS2 PTGER3 PTGES3 PTK2 PTPN1 PTPN2 PTPRG PTPRS PXMP2 RAB34 RASD1 RBM3 RDH11 RGS2 RHOBTB2 RIOX2
RORC RPN2 RRAD RSAD2 RUNX2 S100A10 SASH1 SCARB1 SDC2 SEMA4A SERINC1 SERPINE1 SERPINH1 SF1 SF3B1 SGPL1 SH3BP5 SIX3 SLC16A1 SLC22A5 SLC25A17 SLC25A25 SLC25A29 SLC25A30 SLC25A5
SLC2A4 SLC39A6 SLC44A2 SLC6A6 SLC7A6 SMAD6 SNRK SNTA1 SNX4 SNX5 SOX12 SP3 SPON2 SPRED2 SPSB1 SRSF2 SRSF3 SRSF5 SRSF6 SSR1 ST13 STAT3 STK24 STMN2 STT3B
STX6 SULT1A1 SUMO1 TARDBP TARS1 TBC1D20 TBCEL TCAP TEF TEX261 TFRC TGM2 THBD THRAP3 TIMP3 TLE3 TLE4 TMEM33 TMEM86A TMSB10 TNS2 TOB2 TOMM20 TPD52L2 TRAK1
TRIB2 TRUB2 TSC22D1 TSC22D3 TSPAN6 TUBA1A TUBB2A UBAP2L UBC UBE2G1 UBE2H UQCRC2 USP10 USP2 USP3 VAMP3 VCL WDR6 XBP1 XDH XPO7 XRN2 YPEL3 YWHAZ ZFAND6
ZFP36L1 ZFR ZIM2 ZMYM6 ZNRF2
